Organism: Homo sapiens
Source: Harmonizome dataset CTD Gene-Chemical Interactions
Set type: chemical
Association: gene-chemical associations by manual literature curation
Measurement: association by literature curation

Genes (18):
- GABRB2 (gamma-aminobutyric acid type A receptor subunit beta2)
- ABCC8 (ATP binding cassette subfamily C member 8)
- ALAD (aminolevulinate dehydratase)
- GABRA2 (gamma-aminobutyric acid type A receptor subunit alpha2)
- EDN1 (endothelin 1)
- CALB1 (calbindin 1)
- GABRB3 (gamma-aminobutyric acid type A receptor subunit beta3)
- GABBR2 (gamma-aminobutyric acid type B receptor subunit 2)
- PVALB (parvalbumin)
- CALB2 (calbindin 2)
- BDNF (brain derived neurotrophic factor)
- EDN3 (endothelin 3)
- GAD2 (glutamate decarboxylase 2)
- GABRB1 (gamma-aminobutyric acid type A receptor subunit beta1)
- GABRG2 (gamma-aminobutyric acid type A receptor subunit gamma2)
- GABRA1 (gamma-aminobutyric acid type A receptor subunit alpha1)
- KCNJ11 (potassium inwardly rectifying channel subfamily J member 11)
- GLRA1 (glycine receptor alpha 1)

Gene list: Picrotoxin
Link: http://ctdbase.org/detail.go?type=chem&acc=D010852
